Organism: Mus musculus (genes given as human orthologs)
Source: Harmonizome dataset Allen Brain Atlas Adult Mouse Brain Tissue Gene Expression Profiles
Set type: tissue
Association: gene-tissue associations by differential expression of gene across tissues
Measurement: gene expression by in situ hybridization

High expression (772):
GALK2 CFAP96 BEST2 ECI2 NAALAD2 HDX BRICD5 PLD1 EYA4 KCNQ4 BRCC3 P2RY2 MRPL37 ACTBL2 RIBC2 LMNTD2 PCDHGB5 ANKRD16 FBLN7 CENPU SPICE1 TEKT5 ZNF646 FERMT3 LSG1
TMEM238 PRCP FCHSD2 SKA2 SLC38A9 AOC2 SYT3 IREB2 SIGLEC1 LOC100129361 SPRYD7 TRADD TLX1 GDPGP1 NIT1 C6orf47 EAF1 HBP1 ZNF212 ULK1 STAR ARFGEF2 CEP290 TAF6L PCSK7
PHOSPHO1 KLF8 TRAPPC3 TTI2 SAXO6 C2CD3 GSC EP400 NUP54 LOC101928761 MED20 HMGXB4 C1orf216 EIF1AD NR1I3 CPM UBE2C RABGEF1 ZMYM1 LRIG2 NAP1L2 GLUD1 MRPL16 HSPB2 CSTPP1
MTPAP CST9L TGFBRAP1 ARMC6 BLVRA ASXL2 NEK4 HCCS TREX2 CFAP53 CDKN2AIP SPR RRP36 ABCC10 ARHGEF6 UFM1 KIF3B TENT5D SERPINE1 MRPS12 TRPM2 STIP1 RBM12 NOL9 GEMIN7
KCNJ13 G6PC2 MAFB ATP6V1B1 POC5 EIF4E XPO4 SMYD4 AP1M1 DCP2 RSAD1 CASP9 BPIFC PIGH TMEM216 FLYWCH1 ZC3H12C FBXO40 IQCF5 LYSMD2 AKT1 S100A3 DHX38 H2AZ1 TSC22D2
CWF19L2 TTC33 UGT2A3 BCL7B SEC14L4 AP4E1 GARS1 PPL THBS2 ZNF511 TAL2 PPP2R5E GLRX TRABD COX11 TFAP2A MED4 CCDC102A B4GALNT3 GEN1 CPVL CHCHD7 UEVLD CSAD TLR7
JMY PEX14 LMAN2 ADCY4 ADPRHL1 SNRNP25 IL17D OTOP2 GJB3 FBXL15 C9orf50 RHOBTB1 AP5Z1 FIRRM THNSL1 PSTPIP2 GPN1 DIS3 ZZZ3 TSEN15 ZCWPW2 ZNF502 HABP4 SKP1 BNIP3
MBD1 WDTC1 GJB5 PER3 ERMARD CALHM4 MTREX BRF2 BSND FCAMR HSDL1 GATA3 CNTNAP1 MYDGF MRTO4 CCT7 TSLIG3C MCEE RNASE6 ZNF398 B3GALT5 SUN5 ITPKC TMEM132C HGSNAT
TNS4 DNAJC13 PAX8 DPP8 WDR72 ITGB3BP SCRT1 ENTPD7 RNF208 TICRR MRPL45 DMAP1 PFN3 BAHCC1 TRIM71 MMS22L PPIG ADAMTSL3 ZNF654 PRPS2 CLTA ZSWIM8 DIS3L TMEM25 PMS2
MISP C1orf159 TANGO2 TPRA1 DPP9 JAZF1 GP6 ITGA2 MAPKAPK5 M6PR COPS9 APEX1 C2CD2 EVI2A ZFYVE9 PRMT9 MYADML2 INTS2 TMEM213 CMC1 KRT26 ANKRD13C PHOX2B GARIN2 CTSB
EPC2 RFTN2 PLCD4 HERC2 CLMB PTCD3 RPL7A CAPZB SF3B4 RANBP3 S1PR2 NOP14 FGF12 R3HDML EML4 ASPNAT TMEM245 MTF2 TBCB PSTK SLAIN1 NARS1 MRPL46 GPR39 SLC9A1
LRP12 SELENOT VSNL1 SOWAHD DOK7 ARIH2 FRAT2 CHAT ZC3HC1 SSTR5 C2orf76 SIGMAR1 ELP5 SLURP1 SI PDRG1 MSANTD1 DYNLT5 TRNAU1AP PRPF6 KLHL40 SHARPIN NOM1 CRIPT BACC1
DYNC1I1 TLE5 DOK3 EMID1 GGH ZYG11A KPNA4 PLLP SOX9 BET1L ELMOD3 TDP2 FAM120B LRP3 OGFOD2 RUVBL1 CAMKMT LIN28A PLPP4 ERBIN ERI2 HAPLN1 HSCB COQ6 CD109
EIF3A TMEM207 TERB2 TOMM34 PARVA SNRNP48 KIF26B CGNL1 RNASEH2B RRN3 NDUFS6 HAPLN4 MRM1 TMEM202 GPAA1 PAQR9 LMOD2 MAP7D2 PGAP6 MTA3 NKIRAS2 NACC2 CCR7 ITGA9 SLC39A11
MEGF11 LAMTOR4 GMPPA BCO1 WNT11 AP4B1 GBX2 MAPK6 NRF1 REEP4 KCTD15 FNBP4 CARD9 UBE2V2 RNF157 GPR18 FBXO16 LITAF SIMC1 ZBBX CCDC146 ADAM23 THEM6 FTSJ1 ITFG1
TNK2 APOL2 OSCP1 GTPBP2 TRMT10B LGI2 OR11A1 WAC BMP5 TERF2IP SEPTIN14 SNORC SYNCRIP PAIP2 POMT1 SLC9A7 STX8 KAZALD1 TAF4B SNRPD1 PAQR4 C5orf47 ABCA5 UBE2I N4BP2
RARRES1 COLEC10 FAM174C ERBB3 CSNK1D SIK3 COASY CYB5B DOK4 C3orf62 RBAK CCDC85B ANTXR1 POLD3 KCNA1 RAD1 RBPJL MACROH2A2 FAF1 ORAI3 BACE1 NSD1 THG1L PEMT PRPF8
OR51T1 SDF2 AOAH DDX49 KLHL6 PEDS1 NCK1 PTGER4 FARSA RECQL CBX4 SAMD4A ANKH CITED1 PROP1 RTP1 MYH4 OSBPL6 C5AR1 STOML2 WDR59 PCDHB15 HHATL PI4K2A PTHLH
GPANK1 POM121L2 RNF4 WNK1 TTC23 MIS18BP1 ISG20L2 SPIRE2 ZNF32 IDH3B KHK GP1BA CHD6 RPP14 UBXN2A FAM171A2 CRACR2B PGS1 TKTL1 XAF1 ZNF329 LPP KBTBD11 CDC42BPG MRPL47
SMCR8 EIF1AY MYH3 TSKS PAQR5 VWA5B2 ODAD3 BAZ2B NFS1 VPS41 AMOTL2 UBE4A ERCC5 TMEM71 TNMD LAPTM5 APMAP CCT8L2 AGK UTP6 TMEM86B TNFAIP8 SPTA1 SVIP DCAF10
CHAC2 CACNG2 TMEM242 DNAJC8 TBC1D31 ZMAT1 COX5A TTLL1 BCKDHB FBN2 ATP6V0A1 PIF1 BRS3 PEX5L MTHFD1L DDX51 CRYBA2 NOP53 ARID1A SALL2 HSPA4L FLT4 RNF8 YAE1 ECSCR
SSTR3 OARD1 SLC9A8 CLGN MRPS2 NDUFB3 CD207 GALR3 INTS6L BCL2L15 GABRA3 NDUFA6 MRAP2 SARNP ERCC3 PIGO USP48 CENPL FGFR4 TRIM2 TRAF3IP3 HAUS3 PCMTD1 FEZ1 DDX20
SLC60A2 MFSD2B KIF3A ASAH2 RNASE11 SPRTN FNTA VASH2 UBL3 USP25 MMRN2 MAT1A CFAP20 PPP1R14B MUCL3 DQX1 RNASEH2A PRELID3A C6orf141 DAXX ZNF764 ATXN2 HIKESHI PLA2G12A CITED2
NOL12 GIMAP6 TNFRSF13B CNTNAP2 ESYT1 CAMTA1 MAEA GNE TBC1D2 TULP1 SALL4 KANK4 CYB5R2 ADAM32 FCHSD1 CELSR2 WDR7 MAIP1 RHBDD3 USP51 GRAMD1B MUM1 CBLC CCSER2 P2RX6
PPIL4 LRRC61 PRRT3 CMPK2 NDUFA12 SSRP1 LRRC8E TGM1 CUEDC2 XDH E2F4 ARSI RAB38 BAZ1B TEAD1 NSMCE2 DDX19B ZNF217 ITGB1BP2 HAGHL ASXL1 EPS8L1 ENAH UQCRHL AHCYL1
ZBTB11 MTAP ACSBG1 SECISBP2 GSR KCNAB3 CLPTM1L TEAD2 PAN2 PATE2 SZT2 GLIS2 HERPUD1 ASB13 UIMC1 CAMK2G CSNK1G2 RXRB MAGEB1 HACD4 E2F2 PTPRE TRNP1 KRT13 ATXN7L3
EDEM3 KCNJ10 PLD2 COIL DPF2 MMACHC SNIP1 IVD BIRC3 JAK2 NCOA7 NFE2L3 DLAT SCAMP1 CDX4 EIF5 KLC2 RPS18 MIPOL1 MFSD8 CDH7 ALPI DHDDS UBE2V1 ACP7
ACBD6 FAM120A EEFSEC PCDHB8 CCT6B ATP5MF ANKRD11 SNPH MEF2B DDA1 SLC6A4 DNAJC21 ADAM33 ASCL2 RTP4 NAA10 CDK6 PEX6 FHIP2B KPNA1 KCNMB3 RNF216 CLIC5 INPP5B CPEB3
PDE12 KRT79 MCM5 TNFSF13B SLC25A33 NOL8 TFDP2 PHF21A AARS1 PROCR OGG1 ABTB1 UBE2F CPSF3 GHITM BNC2 CGRRF1 PUS7L CHPF2 NCAPH2 NKAPL PIK3C3 ERAL1 VTA1 KCNC3
HES6 TSPYL4 ZNF770 TAS1R3 TSGA10IP IL17RC POLM RALGAPA1 OCSTAMP CSNK2B TM7SF2 PPM1A VPS53 TIMM10B PDGFRL CCR3 SYDE1 SFMBT2 TAF3 C5 SCO1 ERBB2 KRT5 FKBP14 CLASP2
NUDT21 GPR68 PSMD7 PC ANTXR2 RBCK1 THOC1 CHRM2 TIFAB DEPP1 GOLPH3 PNKD ACTR10 CCDC93 HARS1 ZFP62 TCF7L1 ACBD7 POLH TNFRSF21 MGAT3 HTRA4

Low expression (620):
CDC42EP4, TNFSF4, SESTD1, PLEKHM3, C11orf91, IFNE, ZNF790, TPD52, ID2, CASP2, MAJIN, SLC12A7, STOML3, RGL3, DAPP1, KLHDC8B, PCCA, FAM181B, NADK, SCN7A, TLCD2, SSR4, CRIP1, FERRY3, RFX2,
CBY1, CPNE5, FBXW4, SIM1, PRPH2, CYP7B1, FCGR2B, CWC22, AGMO, UTP18, FANCD2OS, GUCY1B1, TXNRD2, KCTD19, CYP17A1, C10orf71, LAMC2, ALPK3, CCDC17, EBI3, CIMIP2B, LURAP1, FOXP4, SMC1B, OR56A4,
CARD6, BBS1, FAM76A, RGS8, BEX4, SHISA2, RSPH3, KCTD21, GORASP2, SRSF9, HDDC3, GSX2, DNAH2, UGT2A2, HOXB1, COL9A3, MOV10L1, ADAM10, TOLLIP, SLC30A1, RHBDL1, PHYH, LRRC3B, POPDC1, CSF2RA,
PLA1A, STX11, REM1, MAPK4, DMRTA1, KLF6, SLC25A35, FXYD1, SLC44A5, MMP16, ACKR2, C12orf57, GARIN5B, C7, C6orf15, PRRC1, COL18A1, CBLL1, FEM1B, ESYT2, TLN1, MCFD2, FADS2, PPP1R10, DDX19A,
RHOC, FER, PTPRN2, CATSPERG, ABHD14A, LHFPL1, DBT, MICAL1, ZNF25, C1QTNF2, MAD2L1, LSR, NT5DC3, ARPC3, SLC35F1, SLIT3, PSMB10, GABRD, RD3, SLC2A13, LCN10, WIZ, CUL4B, GPR160, TMEM38A,
PPRC1, DNAL4, FBXO17, PKD1L2, BPIFA3, PHF2, ZW10, DMBT1, GPR142, TMEM200A, SLC1A5, SUCLG2, CELSR1, SYT9, CACNB3, NRARP, ZFAND3, CYP4F12, PLCZ1, PEX26, OXGR1, GSTO2, HYAL4, NUBP2, CAMKK2,
NPAS2, MTA1, OPN3, ANKS1B, DPEP2, CCR6, PEA15, KRT40, LDHA, LRRN2, FLRT1, DAO, TRMT9B, ADCY6, VPS33A, C2CD4A, EDC4, GARIN1B, SH3PXD2A, RREB1, MN1, PKP4, TMEM179B, TAAR9, SDK2,
AVL9, OTOG, SLC35D1, CXorf66, GSTM1, ZNF3, SNAI1, NELL2, MAGT1, FAM81B, SRSF2, EEF1B2, CPN1, MTTP, IGSF8, PSME3IP1, PHF13, WDPCP, CSNK2A2, SYNPO, MED17, CGA, COPZ2, BRIP1, ZFP36,
FMNL3, MTCH1, C8orf76, TAF1, MON1B, MORN1, BPIFB2, ZBTB5, PDYN, FOSB, TFAP2D, COL25A1, CGREF1, C12orf56, ESF1, TRIM27, TMEM220, TSPAN31, RAD51D, AKT2, C16orf78, LRRC8D, XKR5, CPSF6, CLEC18B,
ZIC5, SYCE3, ZMYND8, TAF6, LCN6, TNR, SLC13A4, ERCC1, GNAI2, AQR, NBEA, ZNF717, NAGS, FKBP5, KCNMB4, COPZ1, CCDC18, KAT8, MPZL3, LZIC, BSX, MFSD11, ANKRD6, PPIC, GBP6,
AMT, NT5C2, ANKRD52, RAI14, PKN2, TOE1, RPL30, MINDY1, DEPDC7, OR51D1, OCIAD2, ENOPH1, MRGPRX4, FAM117B, VLDLR, IGF2R, H2BW2, DNAI3, SYN2, PNKP, ECHDC2, SOX12, CACNA1D, FXR1, TBX3,
SH3BGRL3, KHSRP, ADGRA1, SFXN3, KLRB1, SPN, EMD, RAB1A, UNC5D, ANG, NOS3, RRAS2, CCND1, OIT3, ERG, SNTG2, PTK2B, STX5, CCBE1, NIN, CRYM, OSGEP, PPP1R2, ZNF286A, KPRP,
SLC25A44, COMMD2, CDH11, TMEM95, SAMD12, SLC1A3, RBM34, PROX1, TMEM74, UTP4, NUPR1, HSF2, SUSD4, C1orf50, RDH10, LRRC38, PTX3, SLC9A5, E2F7, STAU2, FBXL16, SEMA3G, ZC2HC1B, LYG2, TBXT,
MRPL1, SMPD1, HOXA6, SLC10A5, PMEPA1, C7orf25, FYB1, TGS1, DRC1, RTN1, CRIP3, CYC1, LRRC36, TBX6, CFAP95, EBPL, DRC11, KAT14, TSPOAP1, FANCB, BCAR3, DNAAF19, RAB11FIP3, MYO3B, RCOR2,
TMEM212, TBC1D21, RNASE2, CDK5RAP3, SH3YL1, SLC1A7, GNPNAT1, PLPP2, ST6GAL2, PTGS2, ARSJ, BNIP5, GRM1, GRIA1, CCDC97, ACOX1, KRABD3, CLDN23, CHMP2A, CCNY, C14orf119, DCTN4, RBM4B, FOXG1, GRIK5,
HNRNPC, PNMA2, PDE5A, DBN1, ANKRD44, DZIP1L, USP28, MATN4, GLCE, ZNF641, HOXD4, CASZ1, TMEM253, SLC16A7, TAS2R16, LTBR, RXRG, APEX2, TMED9, MYO1B, NDUFA7, HOOK1, STK32B, TSPYL1, SMURF2,
OPN4, TXN2, MPV17, C5orf34, REG3G, PCGF1, SLC26A11, CYB5R4, ZDHHC7, RPL27A, CLPX, RCVRN, ALG10, GNG12, INTU, FGD5, UBE2Z, ACTN1, TNC, SPEF1, RIOX2, FOS, PTPRU, MMP14, AUTS2,
BNIP2, RMDN1, NNAT, RIN1, GTF3A, GALNT16, CLRN1, NEDD8, VRTN, PYROXD2, BTBD7, MALT1, TIPE1, SRSF3, CEP95, AK7, SAYSD1, HSPA12B, ADARB2, GPAT2, ENPP5, TENT2, ZNF354A, FOXF2, FAM217A,
OR11H6, GPR179, GADD45G, LRRC15, LYRM4, PCDHGA6, TRIOBP, TBC1D1, EMC3, C4orf36, NPRL3, RNF215, UCK1, ANKS3, IFT27, RNF10, PLA2G4F, FAM227A, DRD1, SEMA6C, SAP30BP, MFAP3, ITM2C, NANOG, SEC31B,
TMEM109, ZFP36L2, TMA7, LINGO2, SRSF10, ABCB4, ARGLU1, SERPINB7, MAOA, COL8A1, TDP1, KDM3A, DCC, HOXA9, UGT3A1, MARCHF10, RPP25, CFAP91, IGLON5, DMAC1, MAP3K2, RAMP2, GAPT, TMEM151A, HIPK2,
SCNN1B, ATP6V1F, NR2C2, TMEM168, PPP1R15B, PLCH1, ZFP28, MYH13, KIF2C, BORCS6, NOL4L, OR10Q1, CA12, MESD, DNAJC6, COL2A1, CERT1, SLX9, PTPN4, KYNU, SLC25A23, EN1, SLC9A2, TNFAIP2, ABCA12,
RNF186, UBE2K, SCN10A, JPH4, PRR14, SPATA25, HPCAL4, CLDN4, SLX4IP, C10orf53, MYO9B, EGR3, DNASE1L3, ACVR1C, GLDC, CXorf65, C1orf146, CCL25, NOD2, RFC5, RNF2, QPRT, CALHM2, SCN3B, RNF183,
POLDIP3, NLRP6, KCNMA1, GEMIN4, GLG1, CPA3, FANCL, CHD5, LIMD1, EML6, HSPA2, MBD6, FKRP, CHRM1, EPS15, NFIX, MSI1, PLOD2, ATG9B, BUB3, PNRC2, PITX3, MLIP, C3orf52, LOC100506944,
RUSF1, KRI1, FILIP1, MDFI, HGH1, NHERF4, MAST3, PGK2, CHERP, TMEM64, TOM1, ADAM17, SMOX, ZWINT, NTN4, LAMP3, BTG1, PIGY, SLC5A8, MBD4, HELZ, SHC2, ZFP36L1, RPL19, CCDC134,
SHISA9, HRH3, TIAL1, MAGEB18, KCNH6, SULT1C2, AMIGO2, TTLL6, PGCKA1, PITPNM3, MEX3D, CTSA, VKORC1, RBPMS2, ZNF711, SYNGAP1, POU5F2, RCN1, SCYL3, AGR2

Set: Spinal nucleus of the trigeminal, oral part, middle dorsomedial part, ventral zone
